786-O
Homo sapiens, Harmonizome dataset Klijn et al., Nat. Biotechnol., 2015 Cell Line Gene Expression Profiles

Human renal cell adenocarcinoma cell line, established from a 58 years old caucasian male. (BRENDA Tissue and Enzyme Source Ontology, BTO_0003781)

Set type: cell line
Association: gene-cell line associations by differential expression of gene across cell lines
Measurement: gene expression by RNA-seq

High expression (412):
APOL1, AMPD2, APOL2, CCDC183-AS1, CCDC183, CRYZ, AJM1, CRLS1, HOXA3, CDKL5, TNFSF10, ACTR3C, ABCA1, RABL6, RIPOR1, AMZ1, SYNPO, POU5F1, B3GNT4, PHPT1, TMEM141, C1QL1, LRRC61, CARD10, PFKP,
VKORC1L1, CREB5, HIPK2, ASPHD1, AKR1B1, WDR1, GGT1, HABP4, RGS20, TPK1, GLS, BEND7, RTN4, IL32, RNASET2, JPT2, LFNG, PARD3, ANKS3, DLG1-AS1, LRP12, JCAD, MAMDC4, MAP4, HSPA12A,
DNAJC22, CRIPAK, LOC100507460, RAD54B, FLNC, CAMKK1, TPMT, PDZK1, STAT1, MARCHF3, SYTL3, UBA6, PISD, LOC100130331, EIF5A2, RAB42, DNM2, FZD6, COLGALT1, TGOLN2, UVSSA, HSPB1, CHMP6, CNDP2, SELENOM,
C1QL4, LOC644936, CFAP221, MAP3K21, ARL4C, ZNF608, PRKCA, NDST1, OGFRL1, NCEH1, EFHD2, FLNA, UGCG, POP1, MXRA7, MRAS, SEPTIN2, DNAJC25-GNG10, CREB3L2, LRRC37A3, IL15, PDGFB, ARL3, PGAM1, VCAN,
MMP24, TNFSF9, RHBDF2, SPATA33, SH3BP2, RAB2A, PON2, IQUB, C5orf15, NCS1, FBXO17, SNAPC2, SEMA4B, MIR4653, MYH9, TPM1, IRS2, JAK1, RBL1, CTSW, MIR3153, SAPCD2, TERF1, CXXC5, PPP2R3A,
MTSS1, LOC100507487, PTBP3, BET1, ZNF395, AGPAT4, RNF4, FSTL3, LINC03124, B4GALT2, CEP55, TSSK3, TUBA1C, TUBA1B, MIR671, CAPZB, LOC100093631, LPP, PAPSS2, CDK6, GNG10, LGALS1, LOC389831, VAMP3, LOC100288123,
TMSB10, ENTPD7, NACC2, P3H3, SLC2A6, MPP1, TLE1, QNG1, PTPN13, SUN2, ELFN2, COBLL1, RAB11FIP5, PMM2, CFAP184, NBN, SLC41A2, DNAJB12, FKTN, NEK6, AMACR, GNAI3, PDAP1, ZDHHC7, KAZN,
LOC654342, UBQLN1, PAX8, GCNT1, TPST1, CTNNAL1, ANKRD33B, AIDA, TGFB2, TRAF2, HDLBP, MIR1909, PRXL2C, TBXAS1, PLCB4, P3H1, C1QTNF3-AMACR, BPNT2, CIP2A, PRICKLE2, ALS2, ARRDC3, CYREN, CTSZ, KDELR3,
ARR3, EPB41L2, UBE3C, CKS2, MEX3D, FAM114A1, ABCA15P, PTPA, GNG12, TMEM245, TICAM2, DAPK3, FMR1-AS1, CDR2, ACOX3, INO80E, AIG1, PLCXD2, LOC100506639, SEMA6A, MIR3610, EFNA5, COL7A1, FGFRL1, RBKS,
LINC02878, TSPAN33, CIB1, TMEM165, HPS3, AGPAT3, ERFE, MICAL2, SLC4A2, MIP, CHPF2, MIR4292, HMGN2P46, EIF4E2, GNPDA2, ECE1, KIF20B, SGCE, DYNLT1, TNPO3, MICAL3, STXBP5-AS1, ECPAS, SNAI1, ZBED1,
SLC6A6, NFKBIZ, SYCE1L, CSF1, ZHX2, PIGG, SNX7, HJURP, RSU1, LOC653160, GNAI2, TMEM185A, TRPC1, TMEM51, TRIM56, ACMSD, TGFA, TPRA1, OSGIN2, RASSF4, AP1S3, SIRPA, LIMK1, ALPK3, C1orf159,
KIRREL1, ENO1-AS1, TNFRSF12A, HOMER2, IFT25, RUNX2, CFLAR-AS1, SGCB, TPST2, DEPP1, PTGFRN, RIPK2, PSMB2, NHS, MIR590, TMEM248, RABGEF1, YWHAH, SNORA17A, KIF4B, SAR1A, MSANTD3, ELOC, LMNB2, PLCE1,
SHLD2, LRRFIP1, CGNL1, CFLAR, SLC2A1, PORCN, NEXN-AS1, RIPK4, PTPN14, TAPBP, EXT1, CAP1, TMED9, NF2, CDC14B, TPM4, WWTR1, TLL2, PLEKHA3, ARPC1B, AK4, EIF4H, ACTR3, MALT1, FAABTP,
PFKFB3, RCC1L, SANBR, KIRREL3, RPEL1, EIF5AL1, IMPDH1, CNKSR3, HSPG2, TSGA13, ELF4, FPGS, SH3GL1, SAP130, MACROD2, ZNF876P, CCDC124, MED10, MTFR1, CNN2, DNAJC25, IGFBP3, LOC100505942, DPYSL3, SPHK1,
NRAS, TDRD7, SPACA6, PALLD, MIR3618, YWHAG, ZNF69, LOC124685, TMEM222, PRKDC, SOAT2, PAPLN, TGFBI, HSDL2, LOC100132356, DGCR11, TRIO, ENO4, RRM2, AXDND1, PCGF5, ARMC1, SAMD11, SLC71A2, DAPK1,
NRP2, MYBL1, MT1E, GAS2L3, AMIGO3, ASAP1, EOGT, GLRX3, SLC16A3, NEXN, SYNJ2, TEX28, IKBKG, LOC654841, ZNF699, NIPSNAP3A, SURF4, BIN1, LRRIQ3, SZRD1, TMED7-TICAM2, TAF6, ZYX, FAM229A, CRISPLD2,
TSLIG3A, MUC12, FSTL1, VPS13A-AS1, NFIL3, ARTN, NXPE3, TMEM54, TMEM65, GPR107, CAPZA2, HSBP1

Low expression (484):
TRIM32, SLC25A33, OSBP2, PEX11G, HMGA1, PHGDH, CA11, SLC5A10, LRFN4, C22orf15, H2AC13, OSBPL1A, FUT2BP, CHCHD10, UFSP2, H4C5, KIF21B, RASA4CP, DBP, MBD4, RASIP1, EFCAB12, ABCC11, LYPD3, BEGAIN,
SACK1G, ULK3, UBE2Q1, RMND5B, TRAPPC13, CD37, MIR4793, PICK1, CNST, LINC00847, CARD14, NKAIN1, SEPTIN3, GFM2, TMEM266, CCDC25, H3C10, NFATC1, RAB11FIP4, TRAPPC11, RIOK2, SACK1E, H2BC6, TEKT4P2, LDLRAD1,
TIAM1, HIF1A, CDKN2AIP, B4GALNT3, SLC17A7, KLHL3, LOC100134368, ADAP1, POLB, SLC4A9, NME4, UBR2, STX17-AS1, KAT6A, TMC6, LRP3, ATP6V0A1, ANKHD1-EIF4EBP3, H2BC18, SAV1, ANKHD1, LTK, PPWD1, PXYLP1, EPN2,
PREPL, ING2, BTF3, SULT2B1, ZCCHC3, ARRB2, SNX18, NOXA1, H1-2, GPBP1, VPS26B, FUT1, MLX, PRMT2IP, MTRES1, SLC4A11, SMIM19, ADPRHL1, FGD3, RGS16, EPHB3, TMEM161B, SHROOM2, MTREX, ZNF704,
POLR1H, VDAC3, SMUG1, IRF2BP1, HNRNPLL, EIF4A2, KCTD15, LOC389247, RNR2, KBTBD7, SLC29A2, SIRT4, CARMIL3, INTS4, HAP1, FAM131A, SPRY1, PLCB2, ZNF233, ZDHHC4, OCLN, COX7C, PPIE, FUT2, TAF9,
ARHGEF26, ZNF785, DUSP2, NDUFA3, ZCCHC9, ANGPT2, RORA, GNAO1, CCER2, PTENP1, C2orf72, AGGF1, PRRT1, HNRNPUL2-BSCL2, ATP2A3, LRRC73, RAD17, SLC25A11, TBCA, NLGN3, EIF3K, KGD4, SLC30A5, RCN3, BAG4,
GLMP, MUC20, SLC27A3, H19, ANKRD37, NOTCH3, PCID2, NR3C2, H2BC17, PHLDB3, EAPP, CLUHP3, CYBRD1, CIPC, H2AC7, ITGAL, TCP10L, ZMYND15, SREK1, MYB, RIMKLA, CFAP97, LOC100507656, COQ6, NDUFS3,
IKBKB, CGREF1, NDUFB1, TRIM13, REEP1, H2BC5, NAALADL1, TFCP2, CYB5A, H4C8, DCXR, INSR, NR4A2, TENT5C, MED26, FAM234B, TOB1, CHN2, CILP2, BAG5, DNM1P35, SMC1B, GRK2, DNAAF2, SRGAP3,
MTMR4, A1BG-AS1, TRIM23, ZNF227, SMIM7, ALKBH1, SLC38A9, CKB, ANAPC13, ARB2A, SLC6A16, CDK7, DDX55, MAP4K1, FN3K, TRMT5, DEF6, CLIC2, TRIM27, LOC399815, CD9, TENT2, H2BC12, ETHE1, GPNMB,
ZFP62, KPTN, FKBPL, MINDY1, SECTM1, ZBED3-AS1, CHFR, SLC8A2, POLR2I, SLC25A4, MRPL21, FBXO2, ZFHX2, SLC25A45, LOC728024, FBXW7, TMEM40, ADGRL1, MSH3, IQGAP2, MTO1, BMP4, TBC1D30, MYO18A, TOGARAM1,
DPF2, CRLF1, PYGO2, EIF1AD, WNT9A, ABHD16A, GRIN2D, GLUL, NFATC4, MPI, PDE3B, SLC30A3, THAP8, CSNK2B, MRPS27, SLC27A5, EPHB4, ZNF561, FBXO15, LINC01023, PTCD2, TMEM216, DNMT3A, ZNF688, FBLIM1,
SUGT1P3, BSCL2, INPP5K, PPP5C, LOC100130093, PIH1D1, JMY, ANXA9, NGDN, PRRT3, TEX14, PTP4A3, LOC100507373, MUC4, CMYA5, TMEM25, FUZ, SGSH, STAC2, DHX29, RPS23, IGHMBP2, KLHL35, EFL1, LOXL3,
LRFN3, THTPA, BRF2, FTH1P3, H2BC20P, TNFRSF1B, RFTN2, HNRNPUL2, ZSWIM5, H2BC21, CDH3, NUDT17, KIRREL2, BRAP, SLC26A11, GFI1, LGALSL, RAB3D, ANO1, MCCC2, CCDC81, KHK, RPL36AL, ZNF497, INTS15,
PCDH1, POLR2H, CLEC4A, H2BC13, ZNF234, ABLIM2, GOLGA7, PATZ1, RNF125, FIBP, PPP2R2A, RASD1, OXA1L, TMEM74B, COX5A, PREX1, ZNF114, H2AC17, DDX24, DNAAF1, LOC202181, ZNF362, FAM162A, MYO15A, FOS,
DLG3, LAMP3, SLC16A14, MYO1F, SPRY4, CADM4, TLE3, CEBPG, USP30, EID2, PADI2, SLC25A19, CHD1, LY6G5C, ZNF774, C1orf226, SCPEP1, FBXL16, AP3B1, GALT, MSL3B, CHKA, PRMT5-AS1, JUP, TUBE1,
MAX, SEMA4A, ZNF747, ARHGAP44, CPT1A, BACH2, NEURL1, TIMM9, KAT7, MCPH1, LINC01816, SYVN1, CBLN3, MMUT, ADAM11, ZNF473, ANKRD6, KANSL1, TMCO6, ZSWIM3, IL27RA, MEST, POLR1B, BRSK1, GLB1L2,
TMEM151A, FRG1, KCNQ1, ALDH9A1, GMPR2, ALDH3A2, VASH2, UBA2, IMP3, RABGGTA, MMP11, TRAPPC6B, RIOK1, SH2D2A, ZNF324B, ZBTB39, BOLA1, ZNF815P, LOC100506469, CYB5R2, TOLLIP-DT, MADD, MT-TF, TMEM131L, TEAD2,
PRMT9, TMED10, NSD3, H2BC11, PLCL2, PLRG1, KCNQ4, HDAC5, JMJD4, VIPR1, ZFP69, MST1R, GPLD1, H1-0, GALM, ZFP36L2, TRERF1, CLGN, MORN3, RWDD4, MT-TK, NCOA7, GATAD2B, ZC3H10, RNASEH2C,
BEND3, ICMT-DT, LAGE3, ZNF219, CRACD, MT-ND4L, KSR1, ANP32CP, MTMR1, ATP6V1G2-DDX39B, TLE2, NAXE, MRPS18A, CHST6, SELENBP1, C11orf16, MAGEF1, SLX4IP, CPT1C, CHD8, GPATCH1, MEX3A, TMEM238, DDX39B, SDR39U1,
ZNF274, FGFBP3, XRRA1, GRID2IP, ZFYVE26, ANKRA2, SDHAF1, SUPT4H1, ARFIP1
